Transcription factor: SP9 (Sp9 transcription factor)
Species: Homo sapiens
Database: ChEA3 tissue library, pancreas
Content: genes co-expressed with the factor in samples of this tissue

Co-expressed genes (300):
SLC7A5 TBX18 ZIC5 FAM43B FASN STAC ZIC2 SLC6A15 ADRA1B CT45A5 NETO2 EGFR THSD4 STC2 BASP1 UBASH3B SLC1A5 MMP17 TUBB8P1 HLA-U TICRR CELSR1 AHRR EP400 LRFN1
FOXL2 PITX3 CDCA7L FSCN1 TBX1 E2F7 KNL1 SPMAP2 HCFC1 HS3ST6 TRERF1 ALKAL1 YAP1 RP11-49I11.3 EPB41L2 MET C1QTNF8 CT45A10 KNTC1 TEX15 RASSF10 ADAMTS3 ALX1 GJD3 NKX2-8
FOXK2 PRKDC CIT FAT1 BAHCC1 RP11-50B3.1 LHX1 CBX4 PTPN14 EML4 ERVV-2 RP11-253M7.3 SLC35F2 QRFPR FOXD3 LRP5 KCNQ5 NRARP CBS SLC6A9 POM121L2 CYP27B1 DLX2 TLE3 HAS3
CBL CTC-295J13.3 CCN5 AMIGO2 BLM WNT7B NBPF6 SPINK13 CTD-2228K2.1 KPNB1 ARSJ MICB NTN3 POLQ RP11-736N17.11 TBC1D8 PYCR1 MOCOS SAGE1 ADAMTS15 SEPTIN9 TMEM185B C1QTNF12 RPTOR PCNX3
RP11-192M23.1 CLSPN TRPV2 HPCAL1 SLC38A1 PSAT1 NCAPD3 KIF7 TRIO CTD-2135J3.4 WNT10B NID1 SLC7A5P1 RP3-406C18.1 PAX9 CD109 OSR2 SNX18P7 NUP210 SLC25A24P1 GNG13 HELLS CRIM1 FANCI QRSL1P1
CPS1 ARHGAP29 NSD2 ASS1P11 RP1-85D24.1 KCNJ18 ESPNL GSC2 PADI2 P3H4 MTCYBP16 SERPINB3 KIF25 BUB1B MRE11 TIMELESS RP11-250H24.2 RP11-272L13.2 EPHA7 CHAC1 ISL2 PEDS1 AC129492.1 NF2 EPHA2
SLC4A7 APLP2 ASIP KIF15 CCDC85B OR13H1 PRC1 KIF23 GAGE12J POFUT1 CENPF CAV2 CCNJL TPBG CD70 EXO1 ATAD2 IL31RA PHGDH TRPS1 PRAME RP11-495P10.9 PDGFB NEMP1 MKI67
ANLN RP11-471M2.4 EYA4 SLC16A3 SHISA2 SPANXA1 SPANXA2 INCENP DGKZP1 RUMY2 SLCO4A1 HUWE1 BCORL1 CPT1A PPDPFL FOXC2 ZBTB5 MGARP BMP7 AL357140.1 MYO1E GALNT7 LLNLR-304A6.2 ANKRD18B SSTR5
PCSK6 LAMA5 HOXA13 FOXL2NB HLTF FOXL1 RP6-24A23.6 TMPO RP11-126O22.10 AKT2 CEP72 HOXB7 TMEM156 SBK3 MCM8 HOXC10 TSC22D2 RAD54B TRIB3 CT45A3 ADM2 TP73 FRMD8 HEATR1 CACNG7
DDX43 LA16C-349E11.1 RP11-126O22.8 CTB-60B18.23 NACC2 DPY19L1 TNNT1 SMIM10 USP32P3 STIL FOXK1 NEK6 PRR11 RBM15 MED15P8 AC109631.1 VIT CDCA4 PCDH7 GGTLC5P IRS4 ITGA6 MED28P7 CNTNAP3 TOP2A
RP11-555K2.1 ZBTB45P2 TMEM123 FAM81A SLFNL1 TFAP2C ANKRD30BL SATB2 MARK2P11 OLFML2A CALML3 OTX1 RYR1 ABCC1 EIF4G1 PPRC1 BRIP1 NDE1 GRHL3 RP11-146E13.5 RP3-408N23.4 TYRO3P CENPI DUSP5P1 ZNF860
VTI1BP4 HMX3 XAGE2 OR51M1 MTHFD1L PAGE1 IGHVII-44-2 FGFRL1 ITGB5 ESX1 DDIAS FIBCD1 SPRED2 CCDC106 R3HDML KIF11 TM9SF4 HOXD13 FOLR1 CRLF2 DIO3 FOXD1 ELFN2 SOX12 RHOF
